Organism: Homo sapiens
Source: Harmonizome dataset COMPARTMENTS Text-mining Protein Localization Evidence Scores
Set type: cellular component
Association: protein-cellular component associations from automated text-mining of biomedical literature
Measurement: association by text-mining

Genes (54):
GRB2 PPP2R5C IRS1 INSR SRC FRS2 PTPRA FGF10 INS DOK3 ZHX2 EGFR SPRY1 GRAP PTPN11 GAB2 RAPGEF2 SOS1 AKR7A2 EVPL KHDRBS1 SOS2 LCP2 CBL SHC1
RASA1 GRAP2 IRS2 FCGR1A CRK MST1 FCER1G LCK HRAS ITK SKI CRKL RAPGEF1 EIF3A IL3 POLDIP3 BCR MET DAB2 FCGR2B LAT CCKBR TSKU PTPRD FYN
PTPN12 ADRB1 GHR FCGR2A

Gene list: grb2-sos complex
A protein complex that contains Grb2 and the guanine nucleotide exchange factor Sos (or an ortholog thereof, such as mSos1), and is involved in linking EGFR activation to the p21-Ras pathway. (Gene Ontology, GO_0070618)
